# exocrine pancreatic insufficiency

Organism: Mus musculus
Source: Alliance of Genome Resources disease annotations
Evidence codes: IEA electronic annotation

A pancreas disease that is characterized by the inability of the exocrine pancreas to produce and secrete an adequate amount of digestive enzymes into the small intestine.

Associated genes (5):
- Cftr (CF transmembrane conductance regulator): implicated via orthology, IEA based on CFTR (Hsa)
- Cox4i2 (cytochrome c oxidase subunit 4I2): implicated via orthology, IEA based on COX4I2 (Hsa)
- Sis (sucrase isomaltase): marker via orthology, IEA based on Si (Rno)
- Slc6a14 (solute carrier family 6 (neurotransmitter transporter), member 14): implicated via orthology, IEA based on SLC6A14 (Hsa)
- Slc9a3 (solute carrier family 9 (sodium/hydrogen exchanger), member 3): implicated via orthology, IEA based on SLC9A3 (Hsa)

Further genes annotated to more specific terms (10):
Efl1, Eif6, Pes1, Rpl3, Sbds, Serpini2, Srp54a, Srp54b, Srp54c, Ubr1

Identifier: DOID:13316
Synonyms: EPI; exocrine pancreatic insufficiencies; pancreatic insufficiencies; pancreatic insufficiency
Parent terms: is a pancreas disease
Child terms with annotated genes: Shwachman-Diamond syndrome (9); Johanson-Blizzard syndrome (1)
